Organism: Homo sapiens
Source: Harmonizome dataset TargetScan Predicted Conserved microRNA Targets
Set type: microRNA
Association: target gene-microRNA associations predicted using conserved miRNA seed sequences
Measurement: association by computational motif search

Genes (247):
PRMT5, RBBP4, PIGF, CLIP3, ZBTB8B, DUSP13B, PTPRT, SCAI, AMER2, CCDC15, SHISA8, STRN, FIS1, ARL13A, ERCC6L2, BRAP, SLC25A21, IL17A, STIL, ITFG2, ZSWIM5, FRMPD1, DDX10, PPFIBP2, ATG10,
SBK1, WIPF1, ARHGEF40, ABHD2, GNAT1, GANC, CAMTA1, DIAPH1, PKLR, ARID1A, MSI1, MINDY1, SLC35D1, HEXIM2, MAP3K9, RIMBP3, MASP1, N4BP3, NPC1L1, PIP4P1, DHRS4L1, LEFTY2, HOXC10, SEMA4F, XPR1,
DHRS4, ASCC2, KLHL3, PLXNA2, ZDHHC5, DYNLL2, GJD3, TMEM164, RNF26, POU3F1, ELK1, NNAT, DDX42, SOD3, ABL2, GEMIN8, MYO18A, HAS3, LHX6, RCC2, PPP1R37, HS6ST3, UCK2, FBXL20, GFAP,
DLGAP4, E2F2, LRRC8B, DESI1, TMEM201, MYADM, E2F7, MCL1, FKBP9, RAB15, AP2B1, CAMKV, ERAL1, ZFHX4, PPP4R3A, DGCR2, NR2C2AP, OTUD5, KSR2, EYA4, FBXO27, GBA2, ADD2, CYP2B6, PDPN,
SH2B3, PSIP1, STX3, PRM2, UNC119, CRCP, ERGIC2, KBTBD13, TENT4A, KCNH8, SPRY3, MAPK3, SEMA3A, SMAD7, PLEKHM1, ANKRD28, ZFHX3, MARCKSL1, TCEANC2, NSD1, LRTM2, VTI1A, TNPO2, PLEKHF2, EPB41L5,
CLTC, HNF1A, PDGFA, CEBPB, NFAT5, ADNP2, TRAM2, ASXL2, SNX27, DCLK3, THRB, PAX7, ABHD6, NR1D1, GNAI2, NAA20, JCAD, COL5A2, CALU, ZNF592, CHRD, RAPGEF3, OSBPL9, BTBD7, RAB9B,
TRABD2B, NT5C2, PCDH10, CASKIN2, MAP4K2, PI4KB, MLANA, TMEM127, RAB31, KCNS1, YPEL2, TMEM229B, ADCY9, LAT, KPNA4, MFN1, RHOG, SMG6, DDX54, PML, FAM53C, NTN1, RAD9A, DOCK5, SYNGAP1,
SDHC, GIGYF1, BBC3, RAB4B, RIOX2, PADI2, ATXN7L3, AFF2, PHC1, SLC46A1, STX5, MAFF, IGF2BP1, FGF17, KMT5C, SLC35B4, SERPINH1, SLC2A1, HSPA12B, PHYHIP, RASAL1, DCUN1D2, PIANP, KIF3C, TANC2,
PFKFB4, ATP2B3, RPP25, ATP6V0D1, PCBP2, CRY2, PRR3, ZBTB7A, HIF1AN, DRC4, KRI1, USP35, CISH, NKAIN1, KMT2D, TRIL, KIAA1549L, GPRIN1, NPLOC4, SHISAL1, SYT13, NOL4L, SLC37A2, CALN1, ITGA10,
TMEM151B, MOCS1, RAB3B, LPP, CHST3, CELF3, RIMKLA, PLXNA1, ANKRD52, AMMECR1L, NPTX1, NFIB, SH3TC2, ARHGAP26, HEYL, MEX3A, DCX, BCL2L2, BTBD3, DCP2, ARF3, BMF

Gene set: hsa-miR-1266
microRNA 1266. microRNAs (miRNAs) are short (20-24 nt) non-coding RNAs that are involved in post-transcriptional regulation of gene expression in multicellular organisms by affecting both the stability and translation of mRNAs. miRNAs are transcribed by RNA polymerase II as part of capped and polyadenylated primary transcripts (pri-miRNAs) that can be either protein-coding or non-coding. The primary transcript is cleaved by the Drosha ribonuclease III enzyme to produce an approximately 70-nt stem-loop precursor miRNA (pre-miRNA), which is further cleaved by the cytoplasmic Dicer ribonuclease to generate the mature miRNA and antisense miRNA star (miRNA*) products. The mature miRNA is incorporated into a RNA-induced silencing complex (RISC), which recognizes target mRNAs through imperfect base pairing with the miRNA and most commonly results in translational inhibition or destabilization of the target mRNA. The RefSeq represents the predicted microRNA stem-loop. [provided by RefSeq, Sep 2009] (NCBI Entrez Gene Database, 100302202)
Link: http://www.targetscan.org/cgi-bin/targetscan/vert_70/targetscan.cgi?mirg=hsa-miR-1266
